Organism: Homo sapiens
Source: Harmonizome dataset GWASdb SNP-Phenotype Associations
Set type: phenotype
Association: gene-phenotype associations by manual GWAS curation
Measurement: genetic association by data aggregation from genome-wide association and other genetic association studies

Genes (375):
FGD6, ARHGAP44, TNFRSF1A, EBF1, DAB2IP, LRRC8B, PRTG, GPC5, SLC13A1, ESRRG, SPEF2, MATN2, ZNF536, PDE4D, SCARA5, LOC100129620, ARHGAP18, ALPK3, FTCDNL1, HS3ST2, FLNB, ULK3, OSBP2, ADAMTS18, LRIG1,
WLS, CRYL1, GAS7, ATP6V1G3, CSMD1, VAV3, KAZN, DENND1C, ERGIC1, GRM7, MACC1, AKNAD1, ALPL, CHODL, NCOR2, ANK3, TOM1, PRKN, CNTNAP2, CNTNAP5, CASC15, MIR100HG, PCSK6, CTNNA2, ADAM23,
LHPP, ASTN2, PLCG2, LDLRAD3, PTBP3, ZNF486, C12orf42, DACH1, SYN3, ARHGEF28, SHLD1, TNS1, BMPER, TMEM131L, RDH10, C13orf42, VEPH1, MAPK4, GPR158, ARMC9, TACR3, DOK6, CCSER1, BEST3, COL4A2,
SLIT3, CELF3, KCNMB2, LARGE1, POLE4, UTP6, SPTLC3, RBMS1, SPAG16, TEX2, ZNF365, TRHDE, TRPV4, RASSF5, ARB2A, SPATA13, TECPR1, CDH4, GAS2, AGBL4, LOC100287651, ACOXL, ME3, TMCO4, ERC1,
C9orf153, SLC30A6, NLRC4, PTPRE, THSD4, TNS3, AGAP1, IKZF1, NAV1, PRKCZ, MSH3, RD3, ATF3, PTPRD, RABGAP1L, TEKTL1, LCP1, ZNF473, ABCA10, RNF220, FOXJ3, INSC, SORBS2, CDH13, ITGAL,
PDZD2, SLC8A1, CSMD2, WWOX, GPX6, SNX7, ESR1, ZNF91, ITGB5, CCDC3, ZDHHC2, ARHGEF10, LOC100128988, FHDC1, ZFP3, XYLT1, SHCBP1, DLG2, SFMBT2, FOXN3, IRAK2, NCKAP5, EYS, BSPRY, LINC01551,
TRPV2, OR52E4, LRRC4C, CDHR2, PCDH15, FSTL5, IQGAP2, CENPO, CLDN10, MB21D2, COL14A1, N4BP1, ANKIB1, TMEM221, ROBO2, NKAIN2, PPP2R2B, KCNH6, CA10, DNMT3A, KHDRBS3, ABCC3, ARHGAP15, PREX2, MICU1,
MDN1, ALPK2, THSD7A, PCDH9, RGS22, RTN4RL1, EIF4E3, CRIM1, BCAS3, AAA1, MCPH1, PCP4, SNRNP70, TMEM132C, THRB, AKAP9, LRRC66, DIAPH3, ASB2, SHISA9, SCAMP2, LOC339166, NRROS, LAMA2, KCNQ5,
ARHGEF18, PPAT, IFI44L, GPX5, NHERF1, VWF, GFRA1, ACTR3, TYR, PRMT8, PLCB1, STXBP5, TNFRSF18, DIRC3, FAM162A, NAV2, ASIC2, MCOLN2, SLC29A1, CPQ, CDCA7L, COX7B2, TACR1, TAF1B, PTPRN2,
CHMP2B, TNRC18, BRD2, DCC, VRK3, RGSL1, TRAPPC8, C10orf90, EPS8L2, PKHD1, DLGAP1, PLEKHD1, EPHA4, SOX2-OT, WDFY4, PREP, C9orf72, FGF1, NUP93, LINC02389, KAT6B, TBC1D22A, ADGRA2, COPZ1, LBP,
MAML2, FGD4, DDAH1, TENM2, CPA6, SGCZ, CTIF, PRUNE2, NAT9, HS6ST3, GRIK2, TMPRSS4, RBFOX3, KCNB2, WNT7A, CSF1R, ABCG1, AKAP6, TRPM8, ZNF582, MYRIP, LOC100128554, NALF1, KYNU, MTPAP,
ZNF608, ADCY10, MMP14, MRPL14, TAF8, ATXN3, GPC6, RASGRP1, STPG4, EOGT, AKAP13, RAMP1, MDH1, TNR, GABRB3, PPP2R2C, GRK5, RDX, LIPC, ANO2, RORC, PDGFC, CBY2, ANKFN1, DSCAM,
GNA14, ARID1B, BTRC, CRBN, NTRK3, HECW1, PHF24, DISC1, HK1, SETX, GFRA2, RFX2, DNAH5, SORCS2, SDK2, PREPL, SAXO1, JAKMIP1, RPGRIP1, FCAMR, DNAH14, PKN1, GABRA4, CRHR1, FAM219B,
MPI, FAM13C, LOC284395, MORN1, SLC39A11, RIMBP2, SGCB, DENND1A, ARHGAP17, NRDC, PLEKHA8P1, FOXH1, ZFTRAF1, BLK, USP28, DPYD, TRIM21, MCU, PRTFDC1, NRCAM, PDE1C, WNT3, MYOM2, PEBP4, PPFIA2,
EFCAB13, TMEM229B, PAFAH1B1, GLRA3, ABCC4, NCOA4, TSPAN5, PSD3, DNMT3B, C10orf88, PLSCR4, TNNT3, RCVRN, UGT1A1, CPNE8, CNTN5, RORA, KCNJ3, EGFR, LPCAT1, DPEP1, SBF2, POU6F2, RMDN2, ATRN

Set: neutropenia
Link: http://jjwanglab.org/gwasdb/gwasdb2/gwasdb2/go_trait/HP:0001875
